Pleocytosis
Homo sapiens, Harmonizome dataset DisGeNET Gene-Disease Associations

Link: https://www.disgenet.org/browser/0/1/0/C0151857
Set type: disease
Association: gene-disease associations curated from genetic association studies
Measurement: genetic association by data aggregation from genome-wide association and other genetic association studies

Genes (30):
GPT, ACE, CACNA1A, CXCL8, LAMC2, CSF2, NRAS, ITGAM, FLT3, CD40LG, IL1B, CCL2, HLA-DPB1, APC, CCL5, CSF3R, HLA-DRB1, ALB, IL6, CXCL10, IFNB1, TNF, HCRT, IL17A, ITGB2,
MOG, CXCL13, MAPT, PRF1, KRAS
